Organism: Mus musculus
Source: miEAA, miRPathDB GO Biological process mature

microRNAs (9):
mmu-miR-301a-3p, mmu-miR-466f-5p, mmu-miR-130a-3p, mmu-miR-1191b-3p, mmu-miR-1224-5p, mmu-miR-7650-3p, mmu-miR-3079-5p, mmu-miR-130b-3p, mmu-miR-34b-3p

microRNA set: photoreceptor cell maintenance
